Organism: Homo sapiens
Source: miEAA, miRTarBase mature

microRNAs (43):
- hsa-miR-103a-3p
- hsa-miR-1200
- hsa-miR-1258
- hsa-miR-130a-3p
- hsa-miR-130b-3p
- hsa-miR-1468-3p
- hsa-miR-16-5p
- hsa-miR-192-5p
- hsa-miR-19a-3p
- hsa-miR-19b-3p
- hsa-miR-205-5p
- hsa-miR-215-5p
- hsa-miR-301a-3p
- hsa-miR-301b-3p
- hsa-miR-3074-5p
- hsa-miR-30a-5p
- hsa-miR-30b-5p
- hsa-miR-30c-5p
- hsa-miR-30d-5p
- hsa-miR-30e-5p
- hsa-miR-3124-3p
- hsa-miR-3616-5p
- hsa-miR-3666
- hsa-miR-378a-5p
- hsa-miR-4266
- hsa-miR-4295
- hsa-miR-4324
- hsa-miR-4517
- hsa-miR-454-3p
- hsa-miR-4795-5p
- hsa-miR-519a-3p
- hsa-miR-519b-3p
- hsa-miR-519c-3p
- hsa-miR-544b
- hsa-miR-548aj-5p
- hsa-miR-548aw
- hsa-miR-548f-5p
- hsa-miR-548g-5p
- hsa-miR-548x-5p
- hsa-miR-552-5p
- hsa-miR-573
- hsa-miR-6888-5p
- hsa-miR-7152-5p

microRNA set: ENPP4
